Organism: Homo sapiens
Source: Harmonizome dataset HMDB Metabolites of Enzymes
Set type: metabolite
Association: protein-metabolite associations by manual literature curation
Measurement: association by literature curation

Genes (34):
PLB1 LIPF APOA4 APOA1 APOC3 DGAT2 MOGAT3 PNLIPRP1 PNPLA3 MOGAT1 LIPA MOGAT2 SLC27A1 PNLIPRP2 LPL PNPLA4 CEL LIPG MTTP LIPC APOE CPT1B PNLIP APOB MGLL
CPT2 DGAT1 CETP CD36 APOA5 CES1 P4HB LIPE CPT1A

Set: TG(20:4(8Z,11Z,14Z,17Z)/22:2(13Z,16Z)/22:6(4Z,7Z,10Z,13Z,16Z,19Z))
Link: http://www.hmdb.ca/metabolites/HMDB55639
